GO term: sodium ion import across plasma membrane
Species: Escherichia coli K-12
Database: Gene Ontology annotations
Description: The directed movement of sodium ions from outside of a cell, across the plasma membrane and into the cytosol.
Identifier: GO:0098719
Synonyms: sodium import; sodium ion import into cell
Parent terms: is a sodium ion transmembrane transport; is a inorganic cation import across plasma membrane
Aspect: biological process
Evidence codes: IBA biological aspect of ancestor

Genes annotated directly (1):
- yjcE (putative transporter YjcE): involved in, IBA
